Organism: Homo sapiens
Source: Enrichr library ARCHS4 TFs Coexp
Set type: genes whose expression correlates most with the named gene across public RNA-seq samples
Resource: http://amp.pharm.mssm.edu/archs4

Genes (299):
ADCY7, ADRB2, ADTRP, AHCYL2, AHNAK, AHR, ALDH2, ANXA11, AOAH, AOC1, AP5B1, AQP8, ARHGAP27, ARHGAP4, ARHGEF18, ARRDC2, ATF3, ATG2A, ATP8B1, ATXN1L, B3GNT3, B3GNT5, BCL3, BHLHE40, C19orf38,
CA4, CACNA2D4, CARD9, CAST, CBX4, CCDC88B, CD1D, CD300LB, CD302, CD55, CD83, CD93, CDSN, CDX1, CDX2, CEACAM1, CEACAM7, CEBPB, CEBPD, CFP, CH25H, CH507-42P11.8, CHMP4B, CHP2, CIITA,
CLCA4, CLDN23, CLDN3, CLDN4, CLDN7, CLTB, CPT1A, CPVL, CSRNP1, CTDSP1, CYBRD1, DNM2, EFHD2, EHBP1L1, ELF3, EMB, EMILIN2, EMP1, ENGASE, ENTPD8, EPAS1, EPS8L3, ESYT2, ETHE1, ETS2,
ETV3, FABP1, FAM3D, FBRS, FCGBP, FCGR2C, FGD2, FHIP1B, FOS, FOSL2, FUT3, FUT4, FXYD3, GAB2, GADD45B, GAK, GAL3ST2, GNA13, GPA33, GPR15LG, GRAMD4, GRK2, GRN, HBEGF, HECA,
HLA-DMB, HLA-DPA1, HLA-DPB1, HLA-DQB1, HLA-DRB1, HLA-DRB3, HSD11B2, IER5, IFFO2, IL13RA1, IL22RA1, INF2, IRAK3, IRS2, ISX, ITGAM, ITLN1, ITPKC, ITPRIP, JOSD1, JUN, JUNB, JUND, JUP, KCNK7,
KCNQ1, KDM2A, KDM6B, KHNYN, KLF10, KLF11, KLF13, KLF16, KLF2, KLF3, KLF5, KLF6, KLF9, KPLCE, KRT1, KRT10, KRT2, KRT20, LAD1, LCE1B, LCE1C, LCE2B, LGALS2, LGALS4, LGALS9,
LORICRIN, LRP10, LTK, LY6G6C, LYPD3, LYPD8, LYVE1, LYZ, MAFK, MAN2B1, MAP3K6, MAP3K8, MAPKAPK2, MCL1, MEF2D, METRNL, MGAT1, MICAL1, MIDN, MINK1, MISP, MPEG1, MS4A12, MS4A6A, MS4A7,
MST1R, MTMR11, MUC13, MVP, MYADM, MYD88, MYH14, MYLIP, MYO15B, MYO1D, NAGA, NBL1, NDEL1, NEU4, NFKBIZ, NHERF4, NLRP3, NOD2, NR4A1, NR4A2, NR4A3, NRARP, NRROS, NXPE1, NXPE4,
OSBPL5, OTUD1, OVOL1, PARVG, PER1, PERP, PFKFB3, PGLYRP3, PHGR1, PIGR, PIM3, PIWIL4, PKP1, PKP3, PLA2G4F, PLBD1, PLCB2, PLK3, PLXNB2, PNP, POF1B, PPP1R15B, PPTC7, PRKCD, PRR15,
PRR15L, PRSS8, PTPRE, RAB11FIP1, RAPGEFL1, RCOR1, RELT, RETSAT, RGCC, RGS1, RHOB, RNF19B, RNH1, RNPEP, RPS6KA4, SAMHD1, SBSN, SCARA5, SCNN1B, SCPEP1, SDCBP2, SELENBP1, SERPINA12, SGK1, SH2B3,
SH3BP1, SH3BP2, SIK1, SLC26A2, SLC26A3, SLC46A2, SLC9A3, SLCO2A1, SMAD7, SNAI1, SOCS3, SRGN, ST14, ST6GALNAC1, STAT6, STX11, STXBP2, TAMALIN, TEP1, TGOLN2, THBD, TICAM1, TJP3, TMEM127, TMEM54,
TNFSF13, TPT1, TRABD, TREM1, TRIB1, TRIM29, TSPAN8, TTC7A, UBC, VDR, VILL, VSIG2, WDFY4, WFDC5, YPEL2, ZBTB7B, ZC3H12A, ZDHHC3, ZDHHC7, ZFP36, ZG16, ZNF385A, ZNF750, ZZEF1

Set: KLF4 human tf ARCHS4 coexpression
